GOBP_POSITIVE_REGULATION_OF_DNA_RECOMBINATION
Mus musculus, MSigDB 2026.2.Mm, GO biological process

positive regulation of DNA recombination

Exact source: GO:0045911

Members (83):
- Actb (actin, beta)
- Actl6a (actin-like 6A)
- Actr2 (actin related protein 2)
- Arid2 (AT-rich interaction domain 2)
- Atad5 (ATPase family, AAA domain containing 5)
- Atm (ataxia telangiectasia mutated)
- Blm (Bloom syndrome, RecQ like helicase)
- Brd8 (bromodomain containing 8)
- Cd28 (CD28 antigen)
- Cd40 (CD40 antigen)
- Clcf1 (cardiotrophin-like cytokine factor 1)
- Crebbp (CREB binding protein)
- Dmap1 (DNA methyltransferase 1-associated protein 1)
- Ep400 (E1A binding protein p400)
- Epc1 (enhancer of polycomb homolog 1)
- Epc2 (enhancer of polycomb homolog 2)
- Ercc6 (excision repair cross-complementing rodent repair deficiency, complementation group 6)
- Exosc3 (exosome component 3)
- Exosc6 (exosome component 6)
- Fancb (Fanconi anemia, complementation group B)
- Fus (fused in sarcoma)
- Gm42742
- H2ax (H2A.X variant histone)
- Hdgfl2 (HDGF like 2)
- Helq (helicase, POLQ-like)
- Hmces (5-hydroxymethylcytosine (hmC) binding, ES cell specific)
- Ifng (interferon gamma)
- Il2 (interleukin 2)
- Il4 (interleukin 4)
- Ing3 (inhibitor of growth family, member 3)
- Kat5 (K(lysine) acetyltransferase 5)
- Khdc3 (KH domain containing 3, subcortical maternal complex member)
- Kmt5b (lysine methyltransferase 5B)
- Kmt5c (lysine methyltransferase 5C)
- Mad2l2 (MAD2 mitotic arrest deficient-like 2)
- Mbtd1 (mbt domain containing 1)
- Mdc1 (mediator of DNA damage checkpoint 1)
- Meaf6 (MYST/Esa1-associated factor 6)
- Mlh1 (mutL homolog 1)
- Morf4l1 (mortality factor 4 like 1)
- Morf4l2 (mortality factor 4 like 2)
- Mrgbp (MRG/MORF4L binding protein)
- Mrnip (MRN complex interacting protein)
- Msh2 (mutS homolog 2)
- Nsd2 (nuclear receptor binding SET domain protein 2)
- Ooep (oocyte expressed protein)
- Parp1 (poly (ADP-ribose) polymerase family, member 1)
- Paxip1 (PAX interacting (with transcription-activation domain) protein 1)
- Peli1 (pellino 1)
- Pias4 (protein inhibitor of activated STAT 4)
- Pms2 (PMS1 homolog2, mismatch repair system component)
- Prdm9 (PR domain containing 9)
- Prmt1 (protein arginine N-methyltransferase 1)
- Ptprc (protein tyrosine phosphatase receptor type C)
- Rad51ap1 (RAD51 associated protein 1)
- Redic1 (regulator of DNA class I crossover intermediates 1)
- Rif1 (replication timing regulatory factor 1)
- Rnf126 (ring finger protein 126)
- Rnf8 (ring finger protein 8)
- Ruvbl1 (RuvB-like AAA ATPase 1)
- Ruvbl2 (RuvB-like AAA ATPase 2)
- Shld1 (shieldin complex subunit 1)
- Shld2 (shieldin complex subunit 2)
- Shld3 (shieldin complex subunit 3)
- Skp2 (S-phase kinase-associated protein 2)
- Stat6 (signal transducer and activator of transcription 6)
- Tbx21 (T-box 21)
- Tfrc (transferrin receptor)
- Tgfb1 (transforming growth factor, beta 1)
- Timeless (timeless circadian clock 1)
- Tnfsf13 (tumor necrosis factor (ligand) superfamily, member 13)
- Tnfsf4 (tumor necrosis factor (ligand) superfamily, member 4)
- Trp53bp1 (transformation related protein 53 binding protein 1)
- Trrap (transformation/transcription domain-associated protein)
- Ube2b (ubiquitin-conjugating enzyme E2B)
- Uchl3 (ubiquitin carboxyl-terminal esterase L3 (ubiquitin thiolesterase))
- Uchl4 (ubiquitin carboxyl-terminal esterase L4)
- Vps72 (vacuolar protein sorting 72)
- Was (Wiskott-Aldrich syndrome)
- Wdr48 (WD repeat domain 48)
- Wrap53 (WD repeat containing, antisense to Trp53)
- Yeats4 (YEATS domain containing 4)
- Zcwpw1 (zinc finger, CW type with PWWP domain 1)
